Organism: Homo sapiens
Source: Enrichr library Metabolomics Workbench Metabolites 2022
Set type: enzymes and proteins linked to a metabolite
Resource: https://www.metabolomicsworkbench.org/

Genes (12):
AMPD2, AMPD3, ATIC, CANT1, ENTPD5, ENTPD8, GMPR, GMPR2, HPRT1, ITPA, NT5C1B-RDH14, NUDT16

Gene set: IMP
